Organism: Drosophila melanogaster
Source: Alliance of Genome Resources curated wild-type expression

Genes expressed here (7):
- opa (odd paired): (embryonic stage 15, RNA in situ) PMID:7781900; (embryonic stage 14, RNA in situ) PMID:7781900; 3 more
- Kr (Kruppel): (embryonic stage 6, in situ reporter) PMID:7925003; (embryonic stage, in situ reporter) PMID:7601354; 4 more
- Antp (Antennapedia): (embryonic stage 11, in situ reporter) PMID:7907545
- Ubx (Ultrabithorax): (embryonic stage 16, in situ reporter) PMID:1687458; (embryonic stage 16, in situ reporter) PMID:1680676; 27 more
- dpp (decapentaplegic): (embryonic stage 13, in situ reporter) PMID:7906203; (embryonic stage 11, RNA in situ) PMID:8167377
- eve (even skipped): (early extended germ band stage, northern) PMID:2877745; (embryonic stage 11, immunohistochemistry) PMID:8575330; 35 more
- abd-A (abdominal A): (dorsal closure stage, in situ reporter) PMID:10644409; (embryonic stage 14, in situ reporter) PMID:10644409; 21 more

Further genes annotated to more specific terms (1):
T48

Structure: parasegment 9
Embryonic metameric unit comprising the posterior compartment of abdominal segment 3 and the anterior compartment of abdominal segment 4.
Identifier: FBbt:00000147
Parent terms: is a parasegment
Child terms with annotated genes: abdominal segment 4 anterior compartment (1)
